OMIM Gene-Disease Associations
Organism: Homo sapiens
Source: Harmonizome
Disease- or phenotype-causing gene mutations for heritable human diseases or phenotypes curated from biomedical publications

## ?sertoli-cell-only syndrome
OMIM mapping confirmed by DO. [SN]. (Human Disease Ontology, DOID_0050457)
Genes: DAZ1

## narcolepsy 7
Genes: MOG

## porokeratosis 6
Genes: POROK6

## l-2-hydroxyglutaric aciduria
An 2-hydroxyglutaric aciduria that involves damage to cerebellum affecting movement coordination resulting in problems with balance and muscle coordination (ataxia). (Human Disease Ontology, DOID_0050574)
Genes: L2HGDH

## nephronophthisis 7
Genes: GLIS2

## retinitis pigmentosa 17
Genes: CA4

## gardner syndrome
Gardner syndrome (GS) is a severe form of familial adenomatous polyposis (FAP, see this term) characterized by multiple adenomas in the colon and rectum associated with prominent extracolonic features including osteomas and multiple skin and soft tissue tumors (desmoid tumor; see this term). (Orphanet Rare Disease Ontology, Orphanet_79665)
Genes: APC

## transposition of the great arteries, dextro-looped 1
Genes: MED13L

## ichthyosis, leukocyte vacuoles, alopecia, and sclerosing cholangitis
Genes: CLDN1

## vesicoureteral reflux 3
Genes: SOX17

## joubert syndrome 14
Genes: TMEM237

## melorheostosis with osteopoikilosis
Melorheostosis with osteopoikilosis is a rare sclerosing bone dysplasia, combining the clinical and radiological features of melorheostosis and osteopoikilosis (see these terms), that has been reported in some families with osteopoikilosis and that is characterized by a variable presentation of limb pain and deformities. (Orphanet Rare Disease Ontology, Orphanet_1879)
Genes: LEMD3

## hypouricemia, renal
Genes: SLC22A12

## holoprosencephaly-2
Genes: SIX3

## trichilemmal cyst 1
Genes: TRICY1

## ?paroxysmal nocturnal hemoglobinuria 2
Genes: PIGT

## cocoon syndrome
Genes: CHUK

## [bombay phenotype]
Genes: FUT1, FUT2

## spinocerebellar ataxia 11
Genes: TTBK2

## transposition of great arteries, dextro-looped 3
Genes: GDF1

## retinitis pigmentosa, concentric
Genes: BEST1

## carotid intimal medial thickness
Genes: CIMT

## star syndrome
This syndrome is characterised by the association of toe syndactyly, facial dysmorphism including telecanthus (abnormal distance between the eyes) and a broad nasal tip, urogenital malformations and anal atresia. (Orphanet Rare Disease Ontology, Orphanet_140952)
Genes: CCNQ

## [acetylation, slow]
Genes: NAT2

## costello syndrome
OMIM mapping confirmed by DO. [SN]. (Human Disease Ontology, DOID_0050469)
Genes: HRAS

## meckel syndrome 2
Genes: TMEM216

## naegeli-franceschetti-jadassohn syndrome
Genes: KRT14

## microphthalmia, isolated 6
Genes: PRSS56

## igg2 deficiency, selective
Genes: IGHG2

## lactase persistence/nonpersistence
Genes: MCM6

